Organism: Homo sapiens
Source: Orphanet rare diseases and associated genes

Associated genes (2):
- KRT16 (keratin 16): disease-causing germline mutation(s), PMID:8595410
- TRPV3 (transient receptor potential cation channel subfamily V member 3): disease-causing germline mutation(s) (gain of function), PMID:25285920

Disease: Isolated focal non-epidermolytic palmoplantar keratoderma
A rare hereditary palmoplantar keratoderma characterized by focal hyperkeratotic lesions on the palms and soles. Histopathologic examination reveals prominent hyperkeratosis, thickened stratum spinosum with reduced stratum granulosum, disadhesion of cells in the suprabasal layers, elongation of rete ridges, and sparse lymphocyte infiltration in the dermis.
Identifier: ORPHA:448264
Parent terms: is a Isolated focal palmoplantar keratoderma
